# response to pH

Organism: Macaca mulatta
Source: Gene Ontology annotations
Aspect: biological process
Evidence codes: IEA electronic annotation

Any process that results in a change in state or activity of a cell or an organism (in terms of movement, secretion, enzyme production, gene expression, etc.) as a result of a pH stimulus. pH is a measure of the acidity or basicity of an aqueous solution.

Genes annotated directly (1):
- HVCN1 (hydrogen voltage gated channel 1): involved in, IEA

Further genes annotated to more specific terms (28):
- ACER1 (alkaline ceramidase 1)
- ASIC1 (acid sensing ion channel subunit 1)
- CTSS (cathepsin S)
- GJA1 (gap junction protein alpha 1)
- GNAQ (G protein subunit alpha q)
- GPLD1 (glycosylphosphatidylinositol specific phospholipase D1)
- GPR151 (G protein-coupled receptor 151)
- GPR31 (G protein-coupled receptor 31)
- GPR4 (G protein-coupled receptor 4)
- GPR65 (G protein-coupled receptor 65)
- GPR68 (G protein-coupled receptor 68)
- HYAL1 (hyaluronidase 1)
- INSRR (insulin receptor related receptor)
- KCNK18 (potassium two pore domain channel subfamily K member 18)
- KCNK3 (potassium two pore domain channel subfamily K member 3)
- KCNK4 (potassium two pore domain channel subfamily K member 4)
- KCNK9 (potassium two pore domain channel subfamily K member 9)
- LGMN (legumain)
- LOC694289
- MCOLN1 (mucolipin TRP cation channel 1)
- PKD2L1 (polycystin 2 like 1, transient receptor potential cation channel)
- RAB11B (RAB11B, member RAS oncogene family)
- SCNN1A (sodium channel epithelial 1 subunit alpha)
- SCNN1B (sodium channel epithelial 1 subunit beta)
- SCNN1D (sodium channel epithelial 1 subunit delta)
- SCNN1G (sodium channel epithelial 1 subunit gamma)
- SLC9A1 (solute carrier family 9 member A1)
- TRPV1 (transient receptor potential cation channel subfamily V member 1)

Identifier: GO:0009268
Parent terms: is a response to abiotic stimulus
Child terms with annotated genes: response to alkaline pH (2); response to acidic pH (20); cellular response to pH (24)
